Organism: Mus musculus
Source: Rat Genome Database disease ontology annotations
Evidence codes: IAGP association of genotype and phenotype; ISO sequence orthology

Genes annotated directly (6):
- Tlx3 (T cell leukemia, homeobox 3): IAGP from MouseDO
- Bdnf (brain derived neurotrophic factor): ISO PMID:11840487
- Gdnf (glial cell line derived neurotrophic factor): ISO from ClinVar PMID:11565554; ISO from CTD PMID:9497256
- Edn3 (endothelin 3): ISO from CTD PMID:8696331
- Phox2b (paired-like homeobox 2b): IAGP from MouseDO; ISO from ClinVar PMID:12631670; ISO from CTD PMID:12640453; 2 more
- Ret (ret proto-oncogene): ISO from ClinVar PMID:10076558; ISO from ClinVar PMID:10090908; ISO from CTD PMID:12086152

Further genes annotated to more specific terms (2):
Myo1h, Lbx1

Disease: congenital central hypoventilation syndrome
An autonomic nervous system disease characterized by reduced responsiveness of the respiratory center to carbon dioxide, diminished pupillary light responses, and other symptoms related to defects in the autonomic nervous system and that has material basis in most commonly heterozygous mutation in the PHOX2B gene on chromosome 4p13 and less frequently mutations in the RET, GDNF, EDN3, BDNF, or ASCL1 genes.
Identifier: DOID:0060731
Synonyms: CCHS; congenital central alveolar hypoventilation syndrome; congenital central hypoventilation; congenital failure of autonomic control; congenital Ondine curse; idiopathic congenital central alveolar hypoventilation
Parent terms: is a autosomal dominant disease; is a physical disorder; is a autonomic nervous system disease; is a syndrome; is a Hypoventilation; is a central sleep apnea
Child terms with annotated genes: Congenital Central Hypoventilation Syndrome 1 (2); Congenital Central Hypoventilation Syndrome 2 and Autonomic Dysfunction (1); Congenital Central Hypoventilation Syndrome 3 (1)
